# Waisman syndrome

Organism: Xenopus laevis
Source: Alliance of Genome Resources disease annotations
Evidence codes: IEA electronic annotation

A syndrome characterized by delayed psychomotor development, impaired intellectual development, and early-onset Parkinson disease that has material basis in hemizygous or homozygous mutation in the RAB39B gene on chromosome Xq28.

Associated genes (2):
- rab39b.L (RAB39B, member RAS oncogene family L homeolog): implicated via orthology, IEA based on RAB39B (Hsa)
- rab39b.S (RAB39B, member RAS oncogene family S homeolog): implicated via orthology, IEA based on RAB39B (Hsa)

Identifier: DOID:0111781
Synonyms: basal ganglia disorder with mental retardation; Basal Ganglion Disorder With Mental Retardation; BGMR; early-onset parkinsonism-intellectual disability syndrome; early onset parkinsonism with mental retardation; Laxova Brown Hogan syndrome
Parent terms: is a early-onset Parkinson's disease; is a X-linked recessive disease; is a intellectual disability; is a syndrome; is a basal ganglia disease
